Organism: Macaca mulatta
Source: Gene Ontology annotations
Aspect: biological process
Evidence codes: IEA electronic annotation

Genes annotated directly (1):
- GNB3 (G protein subunit beta 3): involved in, IEA

Further genes annotated to more specific terms (25):
- PITPNM2 (phosphatidylinositol transfer protein membrane associated 2)
- APOC1 (apolipoprotein C1)
- MTMR2 (myotubularin related protein 2)
- ABCA3 (ATP binding cassette subfamily A member 3)
- PDGFB (platelet derived growth factor subunit B)
- DNAJC19 (DnaJ heat shock protein family (Hsp40) member C19)
- MTMR9 (myotubularin related protein 9)
- HTR2B (5-hydroxytryptamine receptor 2B)
- PLCH2 (phospholipase C eta 2)
- MTMR3 (myotubularin related protein 3)
- SPATA18 (spermatogenesis associated 18)
- LDLR (low density lipoprotein receptor)
- PITPNM1 (phosphatidylinositol transfer protein membrane associated 1)
- SCARB1 (scavenger receptor class B member 1)
- ABCA2 (ATP binding cassette subfamily A member 2)
- PDGFA (platelet derived growth factor subunit A)
- NR1H4 (nuclear receptor subfamily 1 group H member 4)
- MFSD2A (MFSD2 lysolipid transporter A, lysophospholipid)
- PRKCD (protein kinase C delta)
- CHP1 (calcineurin like EF-hand protein 1)
- HTR2C (5-hydroxytryptamine receptor 2C)
- ENPP7 (ectonucleotide pyrophosphatase/phosphodiesterase 7)
- ACSL3 (acyl-CoA synthetase long chain family member 3)
- DGKH (diacylglycerol kinase eta)
- HTR2A (5-hydroxytryptamine receptor 2A)

GO term: regulation of phospholipid metabolic process
Any process that modulates the frequency, rate or extent of phospholipid metabolic process.
Identifier: GO:1903725
Synonyms: regulation of phospholipid metabolism
Parent terms: is a regulation of lipid metabolic process; is a regulation of phosphorus metabolic process
Regulates: regulates phospholipid metabolic process
Child terms with annotated genes: regulation of phosphatidylinositol dephosphorylation (3); regulation of phospholipid catabolic process (5); regulation of phospholipid biosynthetic process (13); regulation of phosphatidylcholine metabolic process (6); regulation of cardiolipin metabolic process (2); negative regulation of phospholipid metabolic process (4); positive regulation of phospholipid metabolic process (13)
